Organism: Homo sapiens
Source: Enrichr library Rummagene signatures
Set type: gene sets mined from supplementary tables of open-access papers
Resource: https://rummagene.com/

Labelled down (349):
KIAA0232, SMAD1, SMARCD1, ESRRA, EXOSC5, SAV1, ZNF207, KLHDC8A, PRDM16, PPM1G, HAP1, SDF4, SMARCB1, CTNNBIP1, SNRNP70, HCFC1, ZNF710, RPS23, NFKBIL1, GHSR, PINK1, REL, TACO1, RNF25, TRADD,
FKBP8, PROSER1, TRPV4, INSM1, PHYHD1, COL15A1, SNURF, WDR1, POLD1, SUPT4H1, ZBTB45, SDF2, PRSS1, YWHAQ, RBM15B, TM9SF1, NME2, ESR1, PRRC2A, XRCC6, LEPR, E2F1, CAVIN1, MYBBP1A, PIWIL2,
CCT2, RNF40, HNRNPCL1, PPRC1, TRIM38, SIRT7, NFKBIB, IARS1, RUNX1, SRSF8, ZNF592, NUP88, PLCB4, RAB27A, PTPN22, LMO4, MAF1, POLR2H, EIF4G1, SOD2, TBL1X, HSBP1, EIF4E2, HSPA8, HNRNPAB,
BCAR1, SFPQ, ZBTB42, DDX12P, NEK4, PTRH2, TICAM1, SAFB, NSG2, DNAJC1, KCNH1, COL9A2, ESRP2, DDX25, NOSTRIN, PNMA2, SRSF9, HNRNPCL4, TRIM26, HAMP, MYO1C, RPS2, HNRNPR, RAB6C, TRIM32,
NUCLEOLIN, PCSK1, CDH13, WWC1, MAGED2, GSPT1, PRRX1, DIDO1, SNX6, SNRPN, CDX2, MNT, E2F3, BMP5, FHL3, ZNF219, PKHD1, IRF5, RBM14, MED15, DDX11L8, NEUROD1, FEV, MYD88, NCOA4,
TUBB4A, ZNF205, GRIN2A, RELA, JUP, LUC7L2, CAMKK2, HIF1A, PRKAR1A, TMEM203, FDX1, RHOG, DNAJA2, CAST, CRK, DPP6, SMG5, PRLR, EIF4H, ZNF469, CAMK1D, C1QTNF1, PRKRA, OTUD7B, HEYL,
FZD2, RALY, SKP1, TCF3, ZNF598, MRTFA, INPPL1, RALA, TTLL3, IRF7, SREBF2, KARS1, RAB6D, SPOP, TAGLN3, MAP3K5, SETD7, ERBB2, OVOL1, NME1-NME2, NSD3, LMNA, ETHE1, RUVBL2, IFITM1,
RAB2A, PRSS2, KHSRP, USP16, HIRA, RTF1, PIM1, SMARCC1, GGNBP2, TRAF7, SIX2, POLDIP3, PGD, H1-2, ERG, RAB11B, PSMD7, MKNK2, NFYC, NFKB2, MGP, GMCL2, HGS, GMCL1, TRIM25,
SLC4A2, OLFM1, C6, RAB6A, SYT13, PBX1, ITGB6, MSX2, SAFB2, TAPBP, SZT2, F2RL1, CXXC5, TCIM, IFITM3, DNM2, EBPL, NR1H2, MMP11, BTG2, HMGA1, GATA2, MED12, GRB2, YAP1,
YTHDF2, DLK1, PRSS3P2, BCL6, DOT1L, TAF11, KIAA1191, RNF144A, CTHRC1, DVL3, CC2D1A, MAN1B1, KCNA3, RASD1, SSU72, SLC9A1, NPNT, CDK9, CDC37, CHMP1A, TANK, RBM14-RBM4, TRIM9, PIR, SEMA3E,
EGLN2, UBA7, ERH, CTNNA2, MCM3, CCNE1, SRPK1, SSB, HEXIM1, TADA3, DDX5, CIC, SNCA, SLC12A7, KCNS3, CBX4, POLD4, MED1, NR1H4, SPPL3, NFE2L2, JUN, ENC1, MUC1, ZNF524,
GCSH, MATR3, SMO, LDHA, HNRNPC, LSM14A, SKIC2, E2F7, RBM39, PAWR, TP53INP2, ZNF704, SYNPO, TGIF2, PSMD3, ELK3, PARP10, MMP2, TGIF1, DDX11, CTDSP1, IGF2, POU6F2, ZBTB7A, ZNF444,
POLR2A, ZNF593, MED31, HMG20B, PIEZO1, IRAK1, ZC3H12A, SMARCA4, PIH1D1, NR5A2, PIGS, CAMK2B, VPS72, MICAL2, CX3CL1, NME2P1, SLC6A17, PNRC1, S1PR3, ERF, ETS1, SCRT1, MECP2, PLA2G10, LAMA2,
TBL1Y, PSMD2, FARSA, USP11, CCNH, BTF3, TNIP1, NOTCH3, PYHIN1, TXNL1, MORF4L2, PSMB10, TCIRG1, COX7A2L, SMAD6, GTF2H4, MNDA, HSF1, MPZL1, CDC6, MECR, HNRNPCL2, GREM2, PRSS3

Gene set: PMC6547541-13059 2019 1713 MOESM2 ESM.xlsx-Betw DN-Unnamed 21
Study: PMC6547541
